familial partial lipodystrophy
Caenorhabditis elegans, Alliance of Genome Resources disease annotations

A partial lipodystrophy characterized by abnormal subcutaneous adipose tissue distribution beginning in late childhood or early adult life.

Identifier: DOID:0050440
Synonyms: familial partial lipodystrophies; Koberling Dunnigan Syndrome; reverse partial lipodystrophies; reverse partial lipodystrophy
Parent terms: is a partial lipodystrophy
Child terms with annotated genes: familial partial lipodystrophy type 2 (6); familial partial lipodystrophy type 3 (1); familial partial lipodystrophy type 6 (1); familial partial lipodystrophy type 1 (1)
Evidence codes: IEA electronic annotation

Associated genes (10):
- octr-1 (G-protein coupled receptors family 1 profile domain-containing protein): implicated via orthology, IEA based on ADRA2A (Hsa)
- ifc-1 (Intermediate filament protein ifc-1): implicated via orthology, IEA based on LMNA (Hsa), Lmna (Mmu)
- cav-2 (Caveolin-2): implicated via orthology, IEA based on CAV1 (Hsa)
- cav-1 (Caveolin;Caveolin-1): implicated via orthology, IEA based on CAV1 (Hsa)
- ifa-3 (Intermediate filament protein ifa-3): implicated via orthology, IEA based on LMNA (Hsa)
- ifa-1 (Intermediate filament protein A;Intermediate filament protein ifa-1): implicated via orthology, IEA based on LMNA (Hsa)
- lmn-1 (Lamin-1): implicated via orthology, IEA based on LMNA (Hsa), Lmna (Mmu)
- mua-6 (Intermediate filament protein ifa-2): implicated via orthology, IEA based on LMNA (Hsa)
- fce-1 (CAAX prenyl protease 1 homolog): implicated via orthology, IEA based on Zmpste24 (Mmu)
- ifb-2 (Intermediate filament protein ifb-2): implicated via orthology, IEA based on LMNA (Hsa)

Further genes annotated to more specific terms (3):
- hosl-1 (Hormone-sensitive lipase)
- lin-12 (lin-12/Notch intracellular domain)
- sex-1 (Steroid hormone receptor family member cnr14)
